Organism: Nakaseomyces glabratus CBS 138
Source: Candida Genome Database phenotype annotations

Genes whose perturbation gives this phenotype (1):
- RCN2 (Rcn2p): null, haploid, classical genetics PMID:22690377

Phenotype: resistance to chemicals: decreased (calcium dichloride)
Parent terms: is a resistance to chemicals: decreased
